# neurodevelopmental disorder with brain anomalies and with or without vertebral or cardiac anomalies

Organism: Homo sapiens
Source: GenCC gene-disease validity submissions

Genes (1):
- DHX37 (DEAH-box helicase 37): limited (autosomal recessive, Ambry Genetics); strong (autosomal recessive, Labcorp Genetics (formerly Invitae)) PMID:26539891 PMID:31256877; limited (autosomal recessive, G2P) PMID:31256877; strong (autosomal recessive, PanelApp Australia) PMID:26539891 PMID:31256877

Identifier: MONDO:0032888
